Transcription factor: MSN4 (stress-responsive transcriptional activator MSN4)
Species: Saccharomyces cerevisiae
Database: TFLink, small- and large-scale evidence

Targets (2049):
AAC1, AAC3, AAD6, AAH1, AAT2, ABF1, ACA1, ACB1, ACC1, ACH1, ACO1, ACO2, ACP1, ACS1, ACT1, ADA2, ADD37, ADE17, ADE3, ADH1, ADH2, ADH3, ADH4, ADO1, ADP1,
ADR1, ADY2, AFG1, AFG3, AFR1, AGA1, AGA2, AGP1, AGX1, AHA1, AHP1, AHT1, AIF1, AIM10, AIM11, AIM17, AIM19, AIM20, AIM26, AIM29, AIM32, AIM33, AIM34, AIM36, AIM41,
AIM45, AIM6, ALB1, ALD2, ALD3, ALD4, ALD5, ALD6, ALF1, ALG12, ALG13, ALG7, ALO1, ALT2, AMD1, AMD2, AMN1, AMS1, ANB1, ANP1, APC1, APC9, APD1, APE1, APE2,
APE3, API2, APJ1, APL4, APL5, APP1, APQ12, APT2, AQR1, AQY1, ARA1, ARB1, ARC35, ARF1, ARG1, ARG3, ARG7, ARG80, ARI1, ARL3, ARN1, ARN2, ARO1, ARO10, ARO3,
ARO4, ARO9, ARP4, ARR3, ART5, ARX1, ASC1, ASF1, ASH1, ASI1, ASI3, ASK1, ASN1, ATE1, ATF1, ATF2, ATG1, ATG13, ATG15, ATG17, ATG18, ATG19, ATG31, ATG33, ATG39,
ATG41, ATG5, ATG8, ATH1, ATO2, ATO3, ATP1, ATP11, ATP12, ATP2, ATP20, ATP23, ATP25, ATP7, ATR1, ATX1, AUR1, AVT3, AVT6, AXL2, AYR1, AYT1, BAG7, BAP2, BAP3,
BAS1, BAT2, BBC1, BBP1, BCS1, BCY1, BDF1, BDH1, BDH2, BDS1, BEM2, BEM3, BET3, BET4, BFR2, BI2, BIK1, BIO2, BIO3, BIO4, BIO5, BMH2, BMT5, BMT6, BNA1,
BNA2, BNA4, BNI4, BNS1, BOP2, BOR1, BRE1, BRP1, BRX1, BSC1, BSC5, BSD2, BSP1, BTN2, BTS1, BUD19, BUD2, BUD22, BUD31, BUD9, BUL1, BUR6, BXI1, CAB1, CAB2,
CAB5, CAF20, CAK1, CAM1, CAP1, CAR1, CAR2, CAT2, CAT8, CBF5, CBP2, CBP6, CBS2, CCA1, CCC2, CCM1, CCP1, CCS1, CCT6, CCW12, CCW22, CDA1, CDC13, CDC14, CDC19,
CDC20, CDC21, CDC24, CDC34, CDC42, CDC45, CDC48, CDC55, CDC6, CDC60, CDS1, CEM1, CET1, CHA1, CHC1, CHD1, CIC1, CIK1, CIN1, CIN2, CIS3, CIT1, CIT2, CIT3, CKS1,
CLA4, CLD1, CLN1, CLN2, CLN3, CMC2, CMC4, CMP2, CNB1, COA2, COA3, COQ1, COQ2, COQ3, COQ4, COQ6, COR1, COS1, COS10, COS3, COS6, COS7, COX11, COX14, COX15,
COX17, COX20, COX23, COX5A, COX5B, COX7, COX9, CPA1, CPA2, CPR1, CPR2, CPR4, CPR6, CPS1, CQD2, CRC1, CRG1, CRH1, CRM1, CRS5, CSI2, CSM1, CSM4, CSR1, CSR2,
CST9, CTA1, CTF13, CTF18, CTH1, CTL1, CTR1, CTR2, CTR3, CTR86, CTS1, CTT1, CUE4, CUP1-1, CUP1-2, CUP2, CUP9, CUS1, CUZ1, CWC23, CWC25, CWC27, CWP1, CWP2, CYB2,
CYC1, CYC3, CYC7, CYC8, CYM1, CYR1, CYS3, CYS4, CYT1, DAD1, DAD2, DAK1, DAK2, DAL4, DAL80, DAN4, DAP1, DBP1, DBP2, DBP3, DBP9, DBR1, DCD1, DCI1, DCP2,
DCS1, DCS2, DCV1, DDI1, DDI3, DDR2, DDR48, DED1, DEF1, DEG1, DER1, DFR1, DGA1, DGK1, DHR2, DIA1, DIA2, DIA3, DID2, DIP2, DIP5, DIS3, DIT1, DJP1, DLD1,
DLD3, DLS1, DMA2, DMC1, DML1, DNF2, DOC1, DOG2, DOM34, DON1, DOS2, DOT5, DOT6, DPH2, DPL1, DRS1, DSE1, DSF1, DSF2, DSK2, DSN1, DUN1, DUS3, DYN1, DYN3,
EBP2, ECI1, ECL1, ECM1, ECM12, ECM13, ECM16, ECM21, ECM23, ECM27, ECM29, ECM3, ECM33, ECM38, ECM4, ECM8, ECT1, EDC3, EDS1, EEB1, EFB1, EFG1, EFT1, EGT2, EIS1,
ELA1, ELO1, ELO3, ELP4, EMI1, EMI2, EMP46, ENA1, ENO1, ENO2, ENP1, ENP2, ENT5, ENV11, ENV9, ERB1, ERC1, ERG11, ERG2, ERG25, ERG28, ERG3, ERG4, ERG5, ERG6,
ERO1, ERP2, ERP3, ERR1, ERR3, ERV14, ERV2, ERV25, ERV29, ESA1, ESBP6, ESF1, ESF2, EST1, EUG1, EXG1, EXG2, EXO5, FAA1, FAA2, FAB1, FAF1, FAR3, FAS1, FBA1,
FBP1, FCY2, FCY22, FDH1, FEN2, FES1, FET3, FHL1, FIG4, FIS1, FIT1, FIT2, FKH2, FKS1, FKS3, FLC2, FLO1, FLO10, FLO5, FLO9, FLR1, FMC1, FMN1, FMP10, FMP16,
FMP23, FMP33, FMP40, FMP45, FMP46, FMP48, FMP52, FMS1, FMT1, FOX2, FPR1, FPS1, FRD1, FRE1, FRE6, FRS2, FRT1, FSF1, FTR1, FUB1, FUI1, FUM1, FUN19, FUR4, FUS1,
FYV10, FYV7, FZF1, GAC1, GAD1, GAL1, GAL10, GAL2, GAL3, GAP1, GAS1, GAT2, GCD6, GCG1, GCN1, GCN4, GCV1, GCV2, GCY1, GDB1, GDE1, GDH1, GDH2, GDH3, GDS1,
GEM1, GEP3, GEX2, GFA1, GGA1, GGC1, GIC1, GIC2, GID7, GID8, GIP1, GIP2, GIP3, GIR2, GIS1, GIT1, GLC3, GLC7, GLG1, GLK1, GLN1, GLN4, GLO1, GLO2, GLO4,
GLT1, GLY1, GMC1, GMC2, GND1, GND2, GNP1, GOR1, GPD1, GPD2, GPG1, GPH1, GPI1, GPM1, GPM2, GPN2, GPP1, GPP2, GPT2, GPX1, GPX2, GRE1, GRE2, GRE3, GRS2,
GRX1, GRX2, GRX6, GRX7, GSC2, GSH1, GSP2, GSY1, GSY2, GTB1, GTF1, GTO1, GTO3, GTT1, GTT2, GTT3, GUA1, GUD1, GUF1, GUP2, GUT2, GYP5, GYP6, HAA1, HAC1,
HAL5, HAP1, HAP4, HAS1, HBT1, HCA4, HCH1, HCM1, HDA3, HEF3, HEK2, HEM12, HEM14, HEM15, HEM25, HER1, HER2, HFD1, HHO1, HHT1, HHY1, HIS1, HIS5, HLR1, HMG1,
HMLALPHA1, HMRA1, HMRA2, HMS1, HMS2, HMX1, HNM1, HNT2, HO, HOF1, HOG1, HOP1, HOR7, HOS3, HOT13, HPA2, HPF1, HPT1, HRD1, HRD3, HRP1, HSC82, HSL1, HSL7, HSP10,
HSP104, HSP12, HSP150, HSP26, HSP30, HSP31, HSP32, HSP33, HSP42, HSP60, HSP78, HSP82, HSV2, HTB2, HTZ1, HUA1, HUG1, HVG1, HXK1, HXK2, HXT1, HXT11, HXT13, HXT14, HXT15,
HXT16, HXT17, HXT2, HXT3, HXT4, HXT5, HXT6, HXT7, HXT8, HXT9, HYP2, HYR1, IBA57, ICL1, ICS2, ICS3, ICY1, IDH1, IDH2, IDI1, IDP2, IDP3, IES1, IES5, IES6,
IFM1, IGD1, ILM1, ILS1, ILV2, ILV5, IMA2, IMA3, IMA4, IMA5, IMD2, IMD4, IME1, IMG1, IMG2, IML1, IML2, IMO32, IMP2, IMP2', IMP3, IMP4, INA17, INH1, INM1,
INM2, INO1, INP53, IOC2, IPI1, IPI3, IPT1, IRA1, IRA2, IRC13, IRC15, IRC18, IRC24, IRC4, IRE1, IRR1, ISA1, ISC1, ISF1, ISM1, IST2, ISU1, ISU2, ISW2, ISY1,
ITR1, IVY1, IXR1, IZH1, IZH2, IZH4, JEM1, JEN1, JHD2, JJJ3, JLP1, JSN1, KAP123, KAR2, KCC4, KEG1, KEL3, KHA1, KIN2, KIN82, KIP1, KIP2, KNH1, KNS1, KRE33,
KRE5, KRE6, KRI1, KRR1, KSS1, KTI12, KTR1, KTR2, LAA1, LAC1, LAG1, LAG2, LAM4, LAM5, LAP3, LCB1, LCL1, LCL2, LCP5, LDB18, LEE1, LEU1, LEU2, LEU4, LIA1,
LIN1, LOC1, LOT5, LPD1, LPP1, LPX1, LRP1, LSB6, LSC2, LSM3, LSM4, LSM5, LSM7, LSM8, LSP1, LST7, LST8, LTV1, LYS1, LYS12, LYS14, LYS2, LYS20, LYS4, MAE1,
MAF1, MAG1, MAK16, MAK21, MAL11, MAL12, MAL31, MAL32, MAL33, MAM3, MAS1, MAS2, MBA1, MBF1, MBR1, MCD1, MCD4, MCH2, MCH4, MCH5, MCM1, MCM16, MCM3, MCP1, MCR1,
MCT1, MDG1, MDH1, MDH2, MDH3, MDJ1, MDL2, MDM20, MDY2, MED6, MEF2, MEI4, MEP1, MEP2, MEP3, MET1, MET10, MET12, MET13, MET14, MET17, MET18, MET2, MET28, MET3,
MET30, MET31, MET4, MET5, MET6, MET8, MF(ALPHA)1, MFA2, MFM1, MGA1, MGE1, MGR1, MHP1, MHR1, MHT1, MIA40, MIC12, MIC19, MIC26, MID2, MIM1, MIT1, MIX23, MKC7, MLS1,
MMF1, MMP1, MMS21, MMS4, MMT1, MMT2, MNL2, MNN1, MNN10, MNP1, MOB1, MOH1, MOT2, MOT3, MPC2, MPC3, MPD1, MPM1, MRC1, MRD1, MRF1, MRH1, MRK1, MRP13, MRP2,
MRP20, MRP21, MRP4, MRP51, MRPL1, MRPL15, MRPL16, MRPL17, MRPL19, MRPL20, MRPL22, MRPL24, MRPL27, MRPL3, MRPL35, MRPL36, MRPL4, MRPL51, MRPL6, MRPL7, MRPL8, MRPL9, MRPS12, MRPS16, MRPS17,
MRPS18, MRPS28, MRPS35, MRPS5, MRPS8, MRPS9, MRS3, MRS4, MRT4, MRX11, MRX9, MSB2, MSC1, MSC6, MSC7, MSE1, MSF1, MSH2, MSK1, MSL5, MSN2, MSN4, MSP1, MSR1, MSS116,
MSS4, MSS51, MSY1, MTC3, MTC7, MTD1, MTF1, MTG2, MTH1, MTL1, MTO1, MTQ1, MTR10, MTR2, MTR3, MTR4, MUD1, MUM3, MUP1, MUP3, MVB12, MXR1, MYO2, MYO4, NAB2,
NAG1, NAM2, NAM8, NAM9, NAN1, NAR1, NAS2, NAT1, NAT4, NBP1, NBP35, NCA2, NCA3, NCB2, NCE102, NCE103, NCP1, NCR1, NDD1, NDE1, NDE2, NDI1, NEO1, NET1, NFS1,
NHP2, NHP6A, NHP6B, NIP1, NIP7, NIS1, NIT1, NKP1, NMA1, NMD3, NNF2, NOB1, NOC2, NOC3, NOC4, NOG1, NOG2, NOP1, NOP12, NOP13, NOP14, NOP15, NOP19, NOP2, NOP4,
NOP53, NOP56, NOP58, NOP6, NOP7, NPL3, NPL4, NPR1, NQM1, NRD1, NRG1, NRG2, NRP1, NSA1, NSA2, NSL1, NSR1, NTH1, NUD1, NUM1, NUP1, NUP100, NUP120, NUP170, NUP192,
NUP53, NUP60, NUR1, NUS1, NYV1, OAC1, OCA4, OCA5, OCA6, OCH1, OCT1, OLA1, OLE1, OLI1, OM14, OM45, OMS1, OPI3, OPT1, OPT2, OPY2, OSH2, OSH7, OST2, OSW1,
OSW2, OTU1, OTU2, OXA1, OXP1, OYE2, OYE3, PAC1, PAC11, PAH1, PAI3, PAM16, PAR32, PAU14, PAU18, PAU4, PBA1, PBI2, PCF11, PCH2, PCI8, PCK1, PCL1, PCL2, PCL5,
PCL7, PCM1, PCP1, PCS60, PCT1, PDC1, PDC6, PDE1, PDH1, PDI1, PDR1, PDR10, PDR11, PDR12, PDR15, PDR16, PDR5, PDX1, PEA2, PEP4, PEP8, PER33, PES4, PET111, PET117,
PET123, PET127, PET9, PEX10, PEX11, PEX18, PEX2, PEX21, PEX22, PEX28, PEX30, PEX32, PEX5, PFF1, PFK2, PFK26, PFK27, PGA2, PGA3, PGI1, PGK1, PGM1, PGM2, PHB1, PHD1,
PHM6, PHM7, PHM8, PHO11, PHO12, PHO2, PHO3, PHO4, PHO5, PHO84, PHO86, PHO89, PHO92, PHR1, PIB1, PIC2, PIG2, PIH1, PIL1, PIN2, PIN3, PIN4, PIR3, PKC1, PKH1,
PKH2, PLB1, PLB2, PLB3, PLM2, PMA1, PMP1, PMP2, PMP3, PMR1, PMT3, PNC1, PNO1, PNS1, POC4, POG1, POL1, POL30, POM152, POM33, POP3, POP7, POT1, POX1, PPA2,
PPG1, PPH21, PPM2, PPN1, PPT2, PPZ1, PPZ2, PRB1, PRC1, PRD1, PRE10, PRE2, PRE3, PRE5, PRE6, PRE7, PRE8, PRM1, PRM10, PRM15, PRM2, PRM4, PRM5, PRM6, PRM7,
PRM8, PRM9, PRP16, PRP22, PRP40, PRP43, PRP46, PRP8, PRR2, PRS3, PRX1, PRY1, PRY2, PRY3, PSA1, PSF1, PSF3, PSO2, PST1, PST2, PTC2, PTK1, PTK2, PTR2, PTR3,
PUF3, PUF6, PUG1, PUP1, PUP2, PUP3, PUS1, PUS2, PUT1, PUT3, PUT4, PWP1, PWP2, PXA1, PXR1, PYC1, PYC2, PYK2, QCR6, QDR2, QDR3, RAD14, RAD16, RAD17, RAD2,
RAD23, RAD27, RAD28, RAD50, RAD51, RAD53, RAD57, RAD6, RAP1, RAS1, RAS2, RAX1, RBA50, RBG1, RBG2, RCE1, RCF1, RCF2, RCK1, RCL1, RCR1, RDH54, RDL2, RDR1, RDS3,
REC104, REC114, REG2, REH1, REX4, RFA2, RFC5, RFS1, RGA2, RGD1, RGI1, RGI2, RGL1, RGS2, RGT2, RHO3, RHO4, RHO5, RIB1, RIB2, RIB3, RIB4, RIM101, RIM11, RIM13,
RIM15, RIM21, RIM4, RIM9, RIO1, RIX1, RIX7, RKI1, RLF2, RLP24, RLP7, RMI1, RML2, RMR1, RNH203, RNR1, RNR2, RNR3, RNY1, ROD1, ROK1, ROM1, ROX1, RPA135, RPA14,
RPA190, RPA34, RPA43, RPA49, RPB7, RPB8, RPC19, RPC25, RPF1, RPF2, RPG1, RPH1, RPI1, RPL11A, RPL11B, RPL12A, RPL15B, RPL16B, RPL17A, RPL17B, RPL18A, RPL19A, RPL19B, RPL20A, RPL20B,
RPL21B, RPL22B, RPL25, RPL28, RPL29, RPL2A, RPL2B, RPL3, RPL31A, RPL31B, RPL34B, RPL35A, RPL36A, RPL36B, RPL37A, RPL42B, RPL43B, RPL4A, RPL4B, RPL5, RPL6B, RPL7A, RPL7B, RPL8A, RPL8B,
RPL9A, RPL9B, RPM2, RPN11, RPN12, RPN3, RPN4, RPN7, RPN9, RPO21, RPO31, RPO41, RPP0, RPP2B, RPR2, RPS10A, RPS11A, RPS11B, RPS12, RPS13, RPS14A, RPS14B, RPS16A, RPS16B, RPS18B,
RPS19A, RPS1A, RPS21B, RPS22A, RPS22B, RPS23B, RPS26B, RPS27A, RPS28B, RPS3, RPS4A, RPS4B, RPS5, RPS6B, RPS8A, RPS8B, RPS9A, RPS9B, RPT3, RPT5, RQC2, RRB1, RRG1, RRI2, RRN5,
RRN6, RRP12, RRP14, RRP36, RRP5, RRP8, RRP9, RRS1, RRT1, RRT12, RRT14, RRT15, RRT5, RRT6, RRT7, RRT8, RSA3, RSA4, RSB1, RSF2, RSM10, RSM18, RSM22, RSM26, RSM28,
RSM7, RSP5, RTC2, RTC3, RTN1, RTN2, RTS3, RTT10, RUP1, SAC6, SAE3, SAF1, SAL1, SAM1, SAM2, SAM35, SAP185, SAP4, SAS10, SBA1, SBE22, SBP1, SCC2, SCD6, SCJ1,
SCS22, SCS3, SCS7, SCT1, SCW10, SCW11, SCW4, SDA1, SDH1, SDH2, SDH3, SDH5, SDH6, SDL1, SDP1, SDS22, SDS23, SDS24, SEA4, SEC16, SEC17, SEC21, SEC28, SEC31, SEC7,
SED1, SEF1, SEM1, SEO1, SES1, SET2, SFC1, SFG1, SFK1, SGA1, SGE1, SGN1, SGS1, SGT2, SHB17, SHC1, SHE1, SHH3, SHH4, SHM2, SHR5, SHU1, SHU2, SHY1, SIL1,
SIM1, SIP18, SIP4, SIS1, SIT4, SKS1, SKY1, SLA2, SLF1, SLH1, SLM4, SLM5, SLP1, SLS1, SLX5, SLZ1, SMA1, SMC3, SMC5, SMF2, SMI1, SMK1, SML1, SMT3, SMX2,
SNA2, SNA3, SNC2, SND1, SND3, SNF11, SNF2, SNF3, SNF6, SNG1, SNM1, SNO1, SNO4, SNQ2, SNU71, SNZ1, SNZ2, SNZ3, SOD1, SOD2, SOF1, SOH1, SOK2, SOL1, SOL4,
SOR1, SOR2, SPC1, SPC105, SPC25, SPC34, SPC42, SPC97, SPG3, SPG4, SPG5, SPH1, SPI1, SPL2, SPO11, SPO19, SPO20, SPO22, SPO24, SPO7, SPO75, SPP1, SPR1, SPR28, SPS100,
SPS19, SPS22, SPT16, SPT21, SPT8, SRB2, SRD1, SRL1, SRL2, SRL4, SRP14, SRS2, SRV2, SSA1, SSA2, SSA3, SSA4, SSB1, SSB2, SSC1, SSD1, SSE1, SSE2, SSF1, SSH1,
SSH4, SSN2, SSO1, SSP120, SSP2, SSZ1, STB4, STB5, STE12, STE18, STE2, STE20, STE23, STE5, STE6, STF1, STF2, STI1, STL1, STM1, STO1, STP2, STP22, STP4, STR3,
STT4, SUC2, SUE1, SUI1, SUI2, SUL1, SUN4, SUR1, SUR7, SUT1, SUT2, SVF1, SVS1, SWA2, SWC3, SWI1, SWI3, SWM1, SWS2, SYG1, SYM1, SYO1, TAF11, TAF12, TAF13,
TAF3, TAF7, TAH11, TAL1, TAO3, TAR1, TAT2, TBF1, TBS1, TCB1, TCB2, TCM62, TCO89, TDA1, TDH1, TDH2, TDH3, TDP1, TEC1, TEF1, TES1, TFA1, TFA2, TFB4, TFC3,
TFC4, TFC8, TFS1, TGL2, TGL4, THI11, THI12, THI13, THI2, THI20, THI21, THI4, THI5, THI7, THO1, THP3, TIM13, TIM22, TIM23, TIM54, TIP1, TIP20, TIP41, TIR1, TKL1,
TKL2, TLD1, TMA10, TMA108, TMA17, TMA19, TMA46, TMC1, TMN2, TNA1, TOA2, TOD6, TOF1, TOG1, TOM1, TOM20, TOM40, TOM5, TOM6, TOM70, TOP3, TOR1, TOS1, TOS4, TOS6,
TOS8, TPK1, TPK2, TPO1, TPO2, TPO3, TPO4, TPS1, TPS2, TPS3, TRM1, TRM11, TRM13, TRM2, TRM5, TRM82, TRP4, TRR1, TRS23, TRX1, TRX2, TRX3, TRZ1, TSA1, TSA2,
TSL1, TSR1, TSR2, TSR4, TTI2, TUF1, TUP1, TVP23, TY1A-A, TY1A-DR1, TY1A-JR1, TY1A-JR2, TY1A-ML2, TY1A-MR1, TY1A-MR2, TY1A-OR, TY1B-DR1, TY1B-DR3, TY1B-DR5, TY1B-ER1, TY1B-ER2, TY1B-JR1, TY1B-JR2, TY1B-LR2, TY1B-ML1,
TY1B-MR1, TY1B-OR, TY3B-G, TY5A, TY5B, TYE7, TYR1, UBA1, UBA4, UBC13, UBC4, UBC5, UBC8, UBI4, UBP1, UBP14, UBP15, UBP7, UBP9, UBS1, UBX3, UBX4, UBX5, UBX6, UFD1,
UFO1, UGA1, UGA2, UGA3, UGA4, UGP1, UGX2, UIP4, ULI1, UME6, UMP1, UPF3, URA1, URA10, URA3, URA7, URC2, URH1, URN1, USA1, USV1, UTH1, UTP10, UTP11, UTP13,
UTP14, UTP18, UTP20, UTP21, UTP22, UTP23, UTP25, UTP4, UTP6, UTP8, UTR1, UTR2, UTR5, VAN1, VBA3, VBA5, VEL1, VFA1, VHR1, VHS1, VHT1, VID24, VIK1, VMA13, VMA8,
VMR1, VMS1, VPS1, VPS15, VPS25, VPS29, VPS33, VPS4, VPS45, VPS52, VPS54, VPS62, VPS73, VPS74, VPS8, VRG4, VTH1, VTH2, VTS1, WHI5, WSC2, WSC4, WTM1, WTM2, WWM1,
XBP1, XKS1, XYL2, YAK1, YAP1, YAP1801, YAP1802, YAP5, YAP6, YAR1, YAT1, YAT2, YCH1, YCK2, YCP4, YCT1, YDC1, YDJ1, YEF3, YEH1, YET2, YGP1, YHB1, YHK8, YHM2,
YHP1, YIH1, YIP3, YKE4, YMC2, YME2, YML6, YNG1, YNK1, YOP1, YOX1, YPC1, YPD1, YPI1, YPK2, YPK9, YPS5, YPS6, YPT35, YPT53, YRA1, YRB1, YRF1-1, YRF1-2, YRF1-3,
YRF1-4, YRF1-5, YRF1-6, YRF1-7, YRF1-8, YRO2, YSA1, YSC84, YSH1, YSP2, YSR3, YSY6, YTA7, YTH1, YTM1, YTP1, YVC1, ZEO1, ZIP1, ZPR1, ZRG8, ZRT1, ZTA1, ZWF1
